Relations of Homo sapiens TGDS in curated interaction databases, through Pathway Commons

TGDS interacts with GABARAP (IntAct/BioGRID) [PMID 28514442, 33961781]; GPD1 (BioGRID) [PMID 33961781]; HSD17B10 (BioGRID) [PMID 22939629]; HTT (IntAct) [PMID 32814053]; LCMT1 (BioGRID) [PMID 33961781]; LYN (BioGRID) [PMID 23503679]; MTF2 (IntAct/BioGRID) [PMID 28514442, 33961781]; NCK1 (IntAct) [PMID 17474147]; PIK3R1 (IntAct) [PMID 17474147]; POTEE (IntAct/BioGRID) [PMID 28514442, 33961781]; TCAF1 (IntAct/BioGRID) [PMID 28514442].